# Hereditary Autoinflammatory Diseases

Organism: Homo sapiens
Source: DisGeNET, all sources
Class: Disease or Syndrome

Score 0.3 or more (7):
MEFV, TNFRSF1A, NLRP3, NLRC4, MVK, TNFAIP3, LPIN2

Score below 0.1, mostly text-mined (9):
IL1B, IL1A, TNF, NLRP12, XIAP, TNFRSF11A, PSTPIP1, NLRP1, CARD8

UMLS: C0751422
